Organism: Homo sapiens
Source: miEAA, GO Annotations mature

microRNAs (19):
- hsa-miR-1-3p
- hsa-miR-1298-5p
- hsa-miR-133a-3p
- hsa-miR-137-3p
- hsa-miR-140-5p
- hsa-miR-15a-5p
- hsa-miR-182-5p
- hsa-miR-185-3p
- hsa-miR-214-3p
- hsa-miR-223-3p
- hsa-miR-339-5p
- hsa-miR-34a-5p
- hsa-miR-362-3p
- hsa-miR-424-5p
- hsa-miR-4632-3p
- hsa-miR-503-5p
- hsa-miR-638
- hsa-miR-665
- hsa-miR-96-5p

microRNA set: negative regulation of vascular associated smooth muscle cell proliferation (GO:1904706)
